Organism: Danio rerio
Source: Alliance of Genome Resources curated wild-type expression
Aspect: zebrafish anatomy

Genes expressed here (3):
- foxi1 (forkhead box i1): (Larval:Protruding-mouth, RNA in situ) PMID:24067352
- bmp4 (bone morphogenetic protein 4): (Hatching:Long-pec, RNA in situ) PMID:24067352
- dacha (dachshund a): (Hatching:Long-pec, RNA in situ) PMID:11850192; (Larval:Protruding-mouth, RNA in situ) PMID:11850192

Structure: endolymphatic duct
Duct that is part of the inner ear and connects to the semicircular canals ending in the endolymphatic sac.
Identifier: ZFA:0001705
Parent terms: is a anatomical entity; is a duct; part of inner ear
